microRNA set: MIR847
Species: Arabidopsis thaliana
Database: miEAA, miRBase Family precursor

microRNAs (1):
- ath-MIR847
